microRNA set: MSN
Species: Homo sapiens
Database: miEAA, miRTarBase mature

microRNAs (107):
- hsa-let-7b-5p
- hsa-miR-122-5p
- hsa-miR-1226-5p
- hsa-miR-1237-5p
- hsa-miR-124-3p
- hsa-miR-1321
- hsa-miR-133a-3p
- hsa-miR-1343-5p
- hsa-miR-144-3p
- hsa-miR-1914-3p
- hsa-miR-1915-3p
- hsa-miR-192-5p
- hsa-miR-200b-3p
- hsa-miR-200c-3p
- hsa-miR-2115-5p
- hsa-miR-215-5p
- hsa-miR-2467-5p
- hsa-miR-30b-3p
- hsa-miR-3126-5p
- hsa-miR-3144-5p
- hsa-miR-3148
- hsa-miR-3151-5p
- hsa-miR-3165
- hsa-miR-3175
- hsa-miR-3185
- hsa-miR-3191-3p
- hsa-miR-338-3p
- hsa-miR-345-3p
- hsa-miR-363-5p
- hsa-miR-3689d
- hsa-miR-3691-5p
- hsa-miR-4268
- hsa-miR-4300
- hsa-miR-4424
- hsa-miR-4433b-3p
- hsa-miR-4435
- hsa-miR-4447
- hsa-miR-4448
- hsa-miR-4472
- hsa-miR-4488
- hsa-miR-4489
- hsa-miR-4510
- hsa-miR-4524a-3p
- hsa-miR-4530
- hsa-miR-4534
- hsa-miR-4536-5p
- hsa-miR-4633-3p
- hsa-miR-4652-5p
- hsa-miR-4697-5p
- hsa-miR-4716-3p
- hsa-miR-4725-5p
- hsa-miR-4739
- hsa-miR-4756-5p
- hsa-miR-4779
- hsa-miR-4795-5p
- hsa-miR-5194
- hsa-miR-5591-5p
- hsa-miR-574-5p
- hsa-miR-6127
- hsa-miR-6129
- hsa-miR-6130
- hsa-miR-6133
- hsa-miR-6134
- hsa-miR-615-3p
- hsa-miR-615-5p
- hsa-miR-625-5p
- hsa-miR-6500-5p
- hsa-miR-651-3p
- hsa-miR-664b-5p
- hsa-miR-6726-5p
- hsa-miR-6731-5p
- hsa-miR-6734-5p
- hsa-miR-6738-5p
- hsa-miR-6742-5p
- hsa-miR-6745
- hsa-miR-6746-5p
- hsa-miR-6748-5p
- hsa-miR-6756-5p
- hsa-miR-6764-5p
- hsa-miR-6766-5p
- hsa-miR-6770-5p
- hsa-miR-6772-3p
- hsa-miR-6783-5p
- hsa-miR-6794-5p
- hsa-miR-6796-5p
- hsa-miR-6798-5p
- hsa-miR-6800-5p
- hsa-miR-6802-5p
- hsa-miR-6810-5p
- hsa-miR-6822-3p
- hsa-miR-6824-5p
- hsa-miR-6830-5p
- hsa-miR-6834-5p
- hsa-miR-6846-5p
- hsa-miR-6848-5p
- hsa-miR-6851-5p
- hsa-miR-6875-5p
- hsa-miR-7106-5p
- hsa-miR-7113-5p
- hsa-miR-765
- hsa-miR-766-3p
- hsa-miR-8065
- hsa-miR-8085
- hsa-miR-920
- hsa-miR-92a-2-5p
- hsa-miR-939-5p
- hsa-miR-9500
